Staphylococcus aureus infection
Homo sapiens, DisGeNET, all sources

UMLS: C1318973
Class: Disease or Syndrome

Score 0.3 or more (5):
TLR2, CD36, CSF3, ACE, CXCL8

Score 0.1 to 0.3 (1):
PDE4B

Score below 0.1, mostly text-mined (43):
- FN1 (fibronectin 1)
- IL1B (interleukin 1 beta)
- IL6 (interleukin 6)
- IL17A (interleukin 17A)
- SLC9A6 (solute carrier family 9 member A6)
- APOB (apolipoprotein B)
- CRP (C-reactive protein)
- DEFB4A (defensin beta 4A)
- DUSP3 (dual specificity phosphatase 3)
- FCGR2B (Fc gamma receptor IIb)
- FOXO1 (forkhead box O1)
- GFAP (glial fibrillary acidic protein)
- HIF1A (hypoxia inducible factor 1 subunit alpha)
- HLA-DRB1 (major histocompatibility complex, class II, DR beta 1)
- HLA-DRB5 (major histocompatibility complex, class II, DR beta 5)
- IFNB1 (interferon beta 1)
- IFNG (interferon gamma)
- IL1A (interleukin 1 alpha)
- IL1RN (interleukin 1 receptor antagonist)
- IL4 (interleukin 4)
- CXCR1 (C-X-C motif chemokine receptor 1)
- IL10 (interleukin 10)
- MDK (midkine)
- NGF (nerve growth factor)
- CLDN11 (claudin 11)
- PLA2G1B (phospholipase A2 group IB)
- RENBP (renin binding protein)
- SALL1 (spalt like transcription factor 1)
- STAT1 (signal transducer and activator of transcription 1)
- TNF (tumor necrosis factor)
- TNFRSF1A (TNF receptor superfamily member 1A)
- TMEM59 (transmembrane protein 59)
- PSME3 (proteasome activator subunit 3)
- SMUG1 (single-strand-selective monofunctional uracil-DNA glycosylase 1)
- FGF22 (fibroblast growth factor 22)
- SETD2 (SET domain containing 2, histone lysine methyltransferase)
- ATG16L1 (autophagy related 16 like 1)
- NOD2 (nucleotide binding oligomerization domain containing 2)
- ZC3H12A (zinc finger CCCH-type containing 12A)
- NLRP3 (NLR family pyrin domain containing 3)
- MPEG1 (macrophage expressed 1)
- CCR2 (C-C motif chemokine receptor 2)
- DEFB4B (defensin beta 4B)
